Organism: Mus musculus
Source: miEAA, GO Annotations indirect mature

microRNAs (1):
- mmu-miR-340-5p

microRNA set: snRNA-activating protein complex (GO:0019185)
